2-methylisocitrate dehydratase activity
Escherichia coli K-12, Gene Ontology annotations

Catalysis of the reaction: (2S,3R)-3-hydroxybutane-1,2,3-tricarboxylate = cis-2-methylaconitate + H2O.

Identifier: GO:0047456
Parent terms: is a hydro-lyase activity
Aspect: molecular function
Evidence codes: IBA biological aspect of ancestor; IDA direct assay; IEA electronic annotation

Genes annotated directly (1):
- acnB (AcnB): enables, IDA PMID:12473114; IEA; IBA
